Organism: Homo sapiens
Source: DIANA-TarBase v9

Targets supported by qCLASH (2):
MT-ND4 PABPC4

microRNA: hsa-miR-584-3p
